Abnormal Cerebellar Foliation MP:0000857
Mus musculus, Enrichr library MGI Mammalian Phenotype Level 4 2024

Set type: genes associated with a phenotype
Resource: http://www.informatics.jax.org/

Genes (35):
Abl1 Ccnd2 Cdk5 Chd7 Dab1 Dner Dscam En2 Fkrp Foxp2 Gas1 Gli2 Gnpat Grid2 Lmx1a Map1b Myh10 Nfia Npas3 Otx1 Pax5 Pex2 Plcb4 Plxnb2 Pomgnt1
Pomk Pou1f1 Rora Skor2 Sun1 Tmem176b Trp53 Zbtb18 Zic1 Zic4
